# cellular response to oxidative stress (GO:0034599)

Organism: Caenorhabditis elegans
Source: WormEnrichr library GO Biological Process AutoRIF Predicted zscore
Set type: genes predicted for the term from their co-expression with genes already linked to it

Genes (200):
aakg-4, abcf-2, acs-21, adm-2, adss-1, ags-3, atf-7, atg-5, B0546.4, C05E11.3, C16A3.6, C17H11.6, C33A11.2, C46H11.10, C47B2.2, camt-1, cap-1, cebp-1, ced-10, ckk-1, ckr-2, clp-4, cytb-5.2, daf-1, daf-5,
dct-1, DH11.5, dip-2, djr-1.2, dmsr-6, dohh-1, dop-5, dpy-21, dsh-1, dyn-1, emre-1, epc-1, epn-1, F08G2.4, F10E7.9, F11A6.3, F13H10.8, F18H3.4, F19C6.2, F20D6.8, F22B7.1, F25B3.5, F26F12.3, F30A10.9, F32B5.6,
F33G12.6, F37A8.5, F38B7.3, F42C5.4, F47B8.2, F47B8.3, F53C3.6, F54B11.5, F54C9.7, F55H2.5, F57A8.1, F58D5.5, F58H1.7, fbxa-24, fbxl-1, glb-24, glb-25, gmeb-1, gpa-7, gpcp-1, grk-1, gsp-2, gst-15, gtf-2A2, hil-1,
ipla-2, ipla-6, istr-1, jip-1, jnk-1, K02A6.3, K03H1.11, K10C3.4, klc-2, ksr-1, let-526, let-60, let-607, lgg-2, lin-59, M01H9.3, M02E1.1, M03C11.1, M163.1, M60.4, maea-1, marc-5, mdt-28, mef-2, mfb-1,
miz-1, mnk-1, mvk-1, nadk-1, nca-2, ncl-1, ncx-4, ndrr-2, nhj-1, nhl-3, nhr-1, nhr-18, nhr-19, nhr-20, nhr-274, nhr-4, nhr-49, nhr-84, nhr-88, nhr-96, nlp-8, nmad-1, nog-1, nosr-1, nrx-1,
nssp-2, oga-1, ogt-1, olrn-1, osm-3, pdcd-2, pde-3, pef-1, plpp-1.1, pmk-2, pmk-3, pqn-53, R04E5.8, R06C1.6, R13H4.5, R166.3, rab-35, rgs-1, rnf-5, rpi-2, rrf-2, scrm-1, seb-3, sek-1, sipa-1,
skr-19, snx-27, sod-4, soem-1, sqst-1, srlf-12, stdh-1, T10C6.15, T12A7.2, T28B11.1, tbc-8, tli-1, toca-1, tpra-1, tps-1, trk-1, trpp-1, twk-7, ubc-8, ulp-4, unc-103, unc-108, unc-26, unc-94, vhp-1,
vps-32.1, W06H8.6, W09G3.8, wdr-23, Y119C1B.10, Y39G10AR.11, Y41D4A.7, Y43F8C.3, Y44A6C.1, Y52B11A.4, Y53F4B.12, Y54E10BL.3, Y54G11A.9, Y54G2A.26, Y57G11C.33, Y66D12A.24, Y6E2A.4, Y82E9BR.14, Y97E10AR.1, ZC443.3, zfp-1, zig-5, ZK1307.7, ZK154.6, ztf-17
